Organism: Caenorhabditis elegans
Source: WormEnrichr library Phenotypes WormBase 2018
Set type: genes associated with a phenotype

Genes (19):
- apl-1 (Amyloid-beta-like protein)
- C05G5.7 (uncharacterized protein)
- daf-12 (Nuclear hormone receptor HR3;Nuclear hormone receptor family member daf-12)
- dre-1 (F-box domain-containing protein;F-box protein dre-1)
- F47F6.11 (ncRNA)
- hbl-1 (C2H2-type domain-containing protein;Hunchback-like protein)
- let-7 (ncRNA)
- lin-12 (lin-12/Notch intracellular domain)
- lin-14 (Protein lin-14)
- lin-28 (Protein lin-28)
- lin-29 (C2H2-type domain-containing protein;Zinc finger transcription factor lin-29)
- lin-41 (Protein lin-41)
- lin-42 (PAS domain-containing protein;Period protein homolog lin-42)
- nhr-23 (Nuclear hormone receptor family member nhr-23)
- nhr-25 (Nuclear hormone receptor family member nhr-25)
- puf-9 (PUM-HD domain-containing protein)
- rbm-28 (RRM domain-containing protein)
- skr-1 (Skp1-related protein)
- somi-1 (Zinc finger protein somi-1)

Set: precocious alae WBPhenotype:0000170
